Organism: Mus musculus
Source: MSigDB 2026.2.Mm, tumour phenotype ontology

Members (13):
- Ccng1 (cyclin G1)
- Cimap2 (ciliary microtubule associated protein 2)
- Ggta1 (glycoprotein galactosyltransferase alpha 1, 3)
- Tlr2 (toll-like receptor 2)
- Pold4 (polymerase (DNA-directed), delta 4)
- Rragc (Ras-related GTP binding C)
- Kras (Kras proto-oncogene, GTPase)
- Cat (catalase)
- Myd88 (myeloid differentiation primary response gene 88)
- Tert (telomerase reverse transcriptase)
- Met (met proto-oncogene, receptor tyrosine kinase)
- Mtdh (metadherin)
- Apc (APC, WNT signaling pathway regulator)

Gene set: MPT_DECREASED_ORGAN_BODY_REGION_TUMOR_INCIDENCE
less than the expected number of tumors originating in a specific body region or organ in a given population in a given time period
Exact source: MP:0010282
